aminopeptidase activity
Drosophila melanogaster, Gene Ontology annotations

Catalysis of the hydrolysis of a single N-terminal amino acid residue from a polypeptide chain.

Identifier: GO:0004177
Parent terms: is a exopeptidase activity
Child terms with annotated genes: glutamyl aminopeptidase activity (3); initiator methionyl aminopeptidase activity (4); alanyl aminopeptidase activity (7); cysteine-type aminopeptidase activity (3); metalloaminopeptidase activity (23)
Aspect: molecular function
Evidence codes: EXP inferred from experiment; IBA biological aspect of ancestor; IDA direct assay; IEA electronic annotation; ISS sequence or structural similarity

Genes annotated directly (9):
- CG9581 (uncharacterized protein): enables, IBA
- ApepP (Aminopeptidase P): enables, EXP PMID:11872174; IEA
- Psa (Puromycin sensitive aminopeptidase): enables, IEA; ISS PMID:23911349
- CG1440 (uncharacterized protein): enables, IBA; IEA
- CG10602 (uncharacterized protein): enables, IBA; IEA
- grsm (granny smith): enables, IEA
- CG46339 (uncharacterized protein): enables, IDA PMID:26440886
- CG13423 (uncharacterized protein): enables, IEA
- und (uninitiated): enables, IBA

Further genes annotated to more specific terms (18):
CG31233, CG31343, CG33108, CG32454, CG13630, Dip-C, CG42335, CG7653, CG32473, superdeath, SP1029, CG5188, CG11951, CG8774, CG3502, CG8773, CG31198, CG31445
